# regulation of tube diameter, open tracheal system (GO:0035158)

Organism: Drosophila melanogaster
Source: FlyEnrichr library GO Biological Process 2018
Set type: genes annotated to a Gene Ontology biological process

Genes (11):
Atpalpha deltaCOP dpp Fas2 gammaCOP garz kkv knk nrv2 rtv Sec24CD
